positive regulation of cellular component biogenesis
Homo sapiens, miEAA, miRPathDB GO Biological process mature

microRNAs (25):
- hsa-miR-1-3p
- hsa-miR-101-3p
- hsa-miR-129-1-3p
- hsa-miR-129-2-3p
- hsa-miR-133a-5p
- hsa-miR-133b
- hsa-miR-135a-5p
- hsa-miR-138-5p
- hsa-miR-145-5p
- hsa-miR-146a-5p
- hsa-miR-199a-5p
- hsa-miR-200b-3p
- hsa-miR-200c-3p
- hsa-miR-203a-3p
- hsa-miR-206
- hsa-miR-22-3p
- hsa-miR-221-3p
- hsa-miR-29b-3p
- hsa-miR-34a-5p
- hsa-miR-376c-3p
- hsa-miR-429
- hsa-miR-663a
- hsa-miR-664a-3p
- hsa-miR-6825-3p
- hsa-miR-9-5p
